# PMC3672751-bcr3403-S9.XLS-up In 2 datasets-C Genes Upregulated In Basal Tumours In At Least 2 Datasets

Organism: Homo sapiens
Source: Enrichr library Rummagene signatures
Set type: gene sets mined from supplementary tables of open-access papers
Resource: https://rummagene.com/

Labelled up (47):
- ASPM (assembly factor for spindle microtubules)
- ATL3 (atlastin GTPase 3)
- B3GNT5 (UDP-GlcNAc:betaGal beta-1,3-N-acetylglucosaminyltransferase 5)
- BCL11A (BCL11 transcription factor A)
- CD83 (CD83 molecule)
- CDC25C (cell division cycle 25C)
- CDCA2 (cell division cycle associated 2)
- CENPE (centromere protein E)
- CENPF (centromere protein F)
- CHST11 (carbohydrate sulfotransferase 11)
- CHST2 (carbohydrate sulfotransferase 2)
- CORO1C (coronin 1C)
- CYRIA (CYFIP related Rac1 interactor A)
- DNM1L (dynamin 1L)
- DNMT3A (DNA methyltransferase 3 alpha)
- GART (phosphoribosylglycinamide formyltransferase, phosphoribosylglycinamide synthetase, phosphoribosylaminoimidazole synthetase)
- HDGF (heparin binding growth factor)
- HSPA14 (heat shock protein family A (Hsp70) member 14)
- IGF2BP2 (insulin like growth factor 2 mRNA binding protein 2)
- IGF2BP3 (insulin like growth factor 2 mRNA binding protein 3)
- ILRUN (inflammation and lipid regulator with UBA-like and NBR1-like domains)
- JMJD4 (jumonji domain containing 4)
- KIF11 (kinesin family member 11)
- KIF20A (kinesin family member 20A)
- KIF23 (kinesin family member 23)
- LIN9 (lin-9 DREAM MuvB core complex component)
- MCM3 (minichromosome maintenance complex component 3)
- PCDH8 (protocadherin 8)
- PLCB4 (phospholipase C beta 4)
- PROX1 (prospero homeobox 1)
- PSMD11 (proteasome 26S subunit, non-ATPase 11)
- PTDSS1 (phosphatidylserine synthase 1)
- RPS6KA3 (ribosomal protein S6 kinase A3)
- SINHCAF (SIN3-HDAC complex associated factor)
- SOX11 (SRY-box transcription factor 11)
- STMN1 (stathmin 1)
- TCF7L2 (transcription factor 7 like 2)
- TFRC (transferrin receptor)
- TMEM38A (transmembrane protein 38A)
- TMSB10 (thymosin beta 10)
- TPX2 (TPX2 microtubule nucleation factor)
- TRIB2 (tribbles pseudokinase 2)
- TRIP13 (thyroid hormone receptor interactor 13)
- TTC9C (tetratricopeptide repeat domain 9C)
- UCHL1 (ubiquitin C-terminal hydrolase L1)
- VSNL1 (visinin like 1)
- WNT6 (Wnt family member 6)

Study: PMC3672751
